recycling endosome
Homo sapiens, Harmonizome dataset GO Cellular Component Annotations 2025

Organelle consisting of networks of 60nm tubules organized around the microtubule organizing centre in some cell types. They transport molecules (e.g., receptors, transporters, lipids) derived from endosomes, the Golgi apparatus, or the cytoplasm to the plasma membrane. Transported molecules may be recycled for reuse, or may be newly synthesized. (Gene Ontology, GO_0055037)

Link: http://amigo.geneontology.org/amigo/term/GO:0055037
Set type: cellular component
Association: gene-cellular component associations from curated gene annotations
Measurement: association by literature curation

Genes (156):
CLIP3, ARFGEF2, RAB11FIP5, RAB12, OR2A4, LMTK2, ATP13A4, COMMD1, STX12, HLA-G, HLA-A, RAP2C, RAB11FIP4, SCAMP3, GRIA1, AP1G1, SLC9A9, REP15, RAB10, DENND6B, ABCB11, SLC36A2, ATP11B, RAB4A, SNX18,
RAB13, RAB8B, B2M, GGA3, BOK, MICALL1, PLEKHA3, TPCN1, VPS50, FZD7, PHETA1, TBC1D17, RAB11A, RAB25, SLC30A10, EHD3, TBC1D14, ATP9A, ULK1, EHD1, STX6, TBC1D12, USP6, VPS53, RAB17,
RAB4B, MLC1, LDLRAP1, ATG9A, MYO5A, RELCH, NDRG1, ENTR1, TUBG1, WIPF3, SYT12, HLA-B, SLC9A3, BACE1, ATG9B, MYO5B, PHETA2, NEU3, DENND6A, RAB29, EHD4, ARF6, CLN3, VIPAS39, SLC9A7,
PACSIN2, HLA-F, RAB14, INPP5F, ATP11C, STX8, SLC11A2, VTI1B, EHD2, ENTREP1, RAN, SCAMP1, SNF8, APP, RAB43, SCAMP5, CLTCL1, FCHSD2, ACD, RAP2A, ABCG1, NSG1, ATP13A3, HLA-C, SCAMP4,
TUBA1A, LAMP5, TNF, AVL9, MTMR4, SLC9B2, MICALL2, GPER1, TUBGCP4, VAMP3, VPS52, HLA-E, DYNC1I1, TF, CD22, CLCN4, TFRC, VPS16, SLC9A5, PLEKHJ1, PDLIM4, SLC31A1, RASSF9, DNM2, ZDHHC2,
ATP11A, AKAP5, RAB8A, PLA2G3, CD274, FCHSD1, OPTN, SCAMP2, GPR161, CMTM6, RAB35, LZTR1, WASHC1, VAMP8, RAB11FIP3, SLC39A4, MELTF, RNASE1, CFTR, PDIA3, RAP2B, BAIAP3, VPS51, STX7, MCTP1,
CLCN3, TMEM230, SORL1, ZFYVE27, LTF, HFE
